Organism: Drosophila melanogaster
Source: Gene Ontology annotations
Aspect: biological process
Evidence codes: IEA electronic annotation; IMP mutant phenotype

Genes annotated directly (3):
- Rdl (Resistant to dieldrin): involved in, IMP PMID:17074045
- ss (spineless): involved in, IEA
- slo (slowpoke): involved in, IMP PMID:15569939; IEA

Further genes annotated to more specific terms (18):
CG11893 CG13658 CG13659 CG31300 Cyp18a1 Cyp6a8 Cyp6g1 Cyp6g2 Cyp6t1 Cyp6t3 Cyp6v1 Cyp6w1 Cyt-b5 phtm St1 St3 St4 Ugt36E1

GO term: response to xenobiotic stimulus
Any process that results in a change in state or activity of a cell or an organism (in terms of movement, secretion, enzyme production, gene expression, etc.) as a result of a stimulus from a xenobiotic, a compound foreign to the organism exposed to it. It may be synthesized by another organism (like ampicilin) or it can be a synthetic chemical.
Identifier: GO:0009410
Parent terms: is a response to chemical
Child terms with annotated genes: cellular response to xenobiotic stimulus (19)
